Curated Gene Ontology annotations of one organism
Evidence codes: EXP inferred from experiment; ISS sequence or structural similarity

methylisocitrate lyase activity (molecular function, GO:0046421)
- mcl (2-methylisocitrate lyase, mitochondrial): enables, ISS

extracellular region (cellular component, GO:0005576)
- Epl1 (Eliciting plant response-like protein 1): located in, EXP PMID:18487198

nucleus (cellular component, GO:0005634)
- LAE1 (Secondary metabolism regulator LAE1): located in, ISS

Organism: Trichoderma atroviride IMI 206040
